microRNA set: CCCGCCC
Species: Gallus gallus
Database: miEAA, miRBase Seed family mature

microRNAs (1):
gga-miR-12245-3p
